BOLA3-AS1
Homo sapiens, miEAA, NPInter mature

microRNAs (25):
hsa-miR-106a-3p, hsa-miR-125a-3p, hsa-miR-125b-5p, hsa-miR-141-3p, hsa-miR-142-3p, hsa-miR-200a-5p, hsa-miR-202-3p, hsa-miR-205-5p, hsa-miR-21-3p, hsa-miR-22-3p, hsa-miR-223-3p, hsa-miR-323a-3p, hsa-miR-331-3p, hsa-miR-338-3p, hsa-miR-369-3p, hsa-miR-371a-3p, hsa-miR-374a-3p, hsa-miR-374b-3p, hsa-miR-382-5p, hsa-miR-4319, hsa-miR-4500, hsa-miR-495-3p, hsa-miR-5590-3p, hsa-miR-5688, hsa-miR-590-3p
